Organism: Homo sapiens
Source: Human Phenotype Ontology gene annotations

Genes with this phenotype in their diseases (2):
- DMD (dystrophin): Symptomatic form of muscular dystrophy of Duchenne and Becker in female carriers (ORPHA:206546, occasional)
- PNPLA2 (patatin like domain 2, triacylglycerol lipase): Primary triglyceride deposit cardiomyovasculopathy (ORPHA:565612, frequent)

Further genes annotated to more specific terms (147):
ABHD5 ACTA1 ALG14 ALG2 ALX1 ALX3 ANO5 ANXA11 ASH1L ATP6V0A2 BAG3 BICD2 BIN1 BRAF C19orf12 CAPN3 CCDC8 CFL2 COL12A1 COL13A1 COL6A1 COL6A2 COL6A3 COLQ CRPPA
CSGALNACT1 CUL7 DNA2 DNAJB6 DNM1L DNMT3B DPAGT1 DSTYK DUX4 DUX4L1 DYSF EBF3 EMD EMILIN1 EYA1 FBN1 FHL1 FILIP1 FKRP FKTN FLNA FLNB FLNC FRG1 GALC
GDAP1 GDF11 GFPT1 GMPPB GNE GYG1 HACD1 HMGCS1 HNRNPDL HSPB8 ITGA7 ITPR1 JPH1 KBTBD13 KCNJ2 KLHL41 LAMB2 LGI4 LMNA LRIF1 MAP3K20 MAP3K7 MATR3 MT-TE MUSK
MYBPC1 MYH2 MYH7 MYL2 MYMK MYMX MYOT MYPN NEB NEFL OBSL1 OPA1 PAX1 PAX3 PLIN4 PLXND1 POGLUT1 POLG POLG2 POMT2 PPIB PRR12 PSAP PTPN11 PUS1
PYROXD1 RAF1 RBM8A REV3L RFC4 RRM1 RRM2B RYR1 RYR3 SALL4 SCN4A SELENON SEPTIN9 SGCA SGCB SGCD SGCG SLC25A4 SMCHD1 SMN1 SMN2 SMPX SPEG SPRED2 SPTLC1
SQSTM1 SYNE1 SYNE2 TBX3 TBX5 TGFB3 TK2 TMEM43 TNNT1 TNPO3 TOP3A TPM2 TPM3 TRIM32 TRIO TRPS1 TRPV4 TTN TUBA4A TWNK VCP VWA1

Phenotype: Abnormality of the shoulder girdle musculature
A structural or functional anomaly of the shoulder girdle, which which connects the upper limb to the axial skeleton via the sternoclavicular joint.
Identifier: HP:0001435
Parent terms: is a Abnormality of the musculature of the upper limbs
Child terms with annotated genes: Aplasia/Hypoplasia involving the shoulder musculature (5); Amyotrophy involving the shoulder musculature (5); Shoulder girdle muscle weakness (46); Scapular winging (110); Pectoral muscle hypoplasia/aplasia (10)
